# Decreased Epididymal Fat Pad Weight MP:0009289

Organism: Mus musculus
Source: Enrichr library MGI Mammalian Phenotype Level 4 2024
Set type: genes associated with a phenotype
Resource: http://www.informatics.jax.org/

Genes (56):
- Gpd2 (glycerol phosphate dehydrogenase 2, mitochondrial)
- Plin1 (perilipin 1)
- Rcan2 (regulator of calcineurin 2)
- Acer1 (alkaline ceramidase 1)
- Atp6ap2 (ATPase, H+ transporting, lysosomal accessory protein 2)
- Sertad2 (SERTA domain containing 2)
- Vldlr (very low density lipoprotein receptor)
- Tlr4 (toll-like receptor 4)
- Hif1an (hypoxia-inducible factor 1, alpha subunit inhibitor)
- Esrra (estrogen related receptor, alpha)
- Dusp1 (dual specificity phosphatase 1)
- Pck1 (phosphoenolpyruvate carboxykinase 1, cytosolic)
- Slc27a5 (solute carrier family 27 (fatty acid transporter), member 5)
- Npr3 (natriuretic peptide receptor 3)
- Sgms2 (sphingomyelin synthase 2)
- Mlxipl (MLX interacting protein-like)
- C1qtnf2 (C1q and tumor necrosis factor related protein 2)
- Ppp1r3g (protein phosphatase 1, regulatory subunit 3G)
- Ncoa3 (nuclear receptor coactivator 3)
- Cebpb (CCAAT/enhancer binding protein beta)
- Agt (angiotensinogen)
- Ccdc92 (coiled-coil domain containing 92)
- Ptpn1 (protein tyrosine phosphatase, non-receptor type 1)
- Lipa (lipase A, lysosomal acid type)
- Mstn (myostatin)
- Acot13 (acyl-CoA thioesterase 13)
- Nr2c2 (nuclear receptor subfamily 2, group C, member 2)
- Ap1s2 (adaptor-related protein complex 1, sigma 2 subunit)
- Bcat2 (branched chain aminotransferase 2, mitochondrial)
- Npy6r (neuropeptide Y receptor Y6)
- Sirt7 (sirtuin 7)
- Fmo5 (flavin containing monooxygenase 5)
- Angptl3 (angiopoietin-like 3)
- Lpin1 (lipin 1)
- Adig (adipogenin)
- LINC01157
- Plin2 (perilipin 2)
- Nr1h4 (nuclear receptor subfamily 1, group H, member 4)
- Rps6kb1 (ribosomal protein S6 kinase B1)
- Apoe (apolipoprotein E)
- G0s2 (G0/G1 switch gene 2)
- Phf2 (PHD finger protein 2)
- Crbn (cereblon)
- Tnks (tankyrase, TRF1-interacting ankyrin-related ADP-ribose polymerase)
- Or4m1 (olfactory receptor family 4 subfamily M member 1)
- Actb (actin, beta)
- Kmt2b (lysine (K)-specific methyltransferase 2B)
- Pla2g1b (phospholipase A2, group IB, pancreas)
- Ffar3 (free fatty acid receptor 3)
- Rapgef3 (Rap guanine nucleotide exchange factor (GEF) 3)
- Gnas (GNAS complex locus)
- Mtfmt (mitochondrial methionyl-tRNA formyltransferase)
- Maf1 (MAF1 homolog, negative regulator of RNA polymerase III)
- Dok1 (docking protein 1)
- Ghr (growth hormone receptor)
- Prkab1 (protein kinase, AMP-activated, beta 1 non-catalytic subunit)
